KLHDC1 (Homo sapiens): relations recorded in curated interaction databases

KLHDC1 interacts with CUL5 (BioGRID) [PMID 31253590]; ELOB (BioGRID) [PMID 31253590]; NUDC (IntAct) [PMID 25036637]; NUDCD3 (IntAct) [PMID 25036637].